Disease: familial atrial fibrillation
Species: Caenorhabditis elegans
Database: Alliance of Genome Resources disease annotations
Description: An atrial fibrillation that has material basis in autosomal dominant inheritance of the familial atrial fibrillation (ATFB) genes.
Identifier: DOID:0050650
Synonyms: ATFB; familial atrial fibrillations
Parent terms: is a atrial fibrillation
Evidence codes: IEA electronic annotation

Associated genes (11):
- shk-1 (Potassium voltage-gated channel protein shk-1): implicated via orthology, IEA based on KCNA5 (Hsa)
- elt-2 (Transcription factor elt-2): implicated via orthology, IEA based on GATA5 (Hsa)
- ceh-24 (Homeobox protein ceh-24): implicated via orthology, IEA based on NKX2-6 (Hsa)
- mlc-3 (EF-hand domain-containing protein;Myosin, essential light chain): implicated via orthology, IEA based on MYL4 (Hsa)
- mlc-5 (Myosin-2 essential light chain): implicated via orthology, IEA based on MYL4 (Hsa)
- npp-8 (Nucleoporin Nup133/Nup155-like C-terminal domain-containing protein;Nucleoporin Nup133/Nup155-like N-terminal domain-containing protein;Nucleoporin_N domain-containing protein): implicated via orthology, IEA based on NUP155 (Hsa)
- elt-4 (putative transcription factor elt-4): implicated via orthology, IEA based on GATA5 (Hsa)
- zfh-2 (Zinc Finger and Homeobox;Zinc finger homeobox protein 4;Zinc finger protein): implicated via orthology, IEA based on ZFHX3 (Hsa)
- mlc-6 (EF-hand domain-containing protein): implicated via orthology, IEA based on MYL4 (Hsa)
- kqt-3 (Potassium voltage-gated channel subfamily KQT member 1): implicated via orthology, IEA based on KCNQ1 (Hsa)
- irk-2 (Inward rectifier potassium channel irk-1): implicated via orthology, IEA based on KCNJ2 (Hsa)
